Organism: Mus musculus
Source: miEAA, miRTarBase mature

microRNAs (1):
mmu-miR-30e-5p

microRNA set: Daglb
